Organism: Homo sapiens
Source: Harmonizome dataset GWASdb SNP-Phenotype Associations
Set type: phenotype
Association: gene-phenotype associations by manual GWAS curation
Measurement: genetic association by data aggregation from genome-wide association and other genetic association studies

Genes (27):
GPC6, NKAIN2, MDGA2, PDE4D, PTN, FLJ45872, NXPH1, TMPRSS9, GRIN2B, SGCA, PRICKLE2, STX8, CACNB4, RFX8, IFIH1, AATF, SNTG1, DSP, PCMTD1, PXDNL, CNBD1, TRIM67, DAB1, ADAM18, CSMD1,
CASS4, TCF4

Set: abnormality of corneal thickness
An abnormal anteroposterior thickness of the cornea. (Human Phenotype Ontology, HP_0011486)
Link: http://jjwanglab.org/gwasdb/gwasdb2/gwasdb2/go_trait/HP:0011486
